# Inh L5-6 SST PIK3CD - Brain

Organism: Homo sapiens
Source: Enrichr library HuBMAP ASCTplusB augmented 2022
Set type: marker genes of a cell type
Resource: https://hubmapconsortium.github.io/ccf-asct-reporter/

Genes (102):
NECAB2 ILDR2 DCAF12L2 KALRN TECTA LRRN3 PPEF1 SLC4A8 CNTNAP2 SLC30A10 SLIT1 NXPH2 ASXL3 LRRC55 ENC1 SOX5 RNF157 DOK6 RUFY3 ST6GALNAC5 DCLK1 MPPED2 KIF21B EGFL6 DACH2
SLC16A14 DCLK3 GALNT8 DPP10 KCNK10 ARK2C EFR3B TBC1D26 PTGER3 TMEM196 ANO5 CFAP276 DCC ST6GAL2 SMIM17 BCL11B PAK3 YPEL1 ADAMTS3 PLXNC1 PPM1L PPM1E DCHS2 LOC100996671 NELL2
CHRDL1 RP11-141O19.1 BEND4 CENPVL1 AC010980.2 BEND5 PNOC ZBBX LDB2 GRIP1 EPHA3 SORCS1 FAM234B DCX ROBO2 DRC1 PGM2L1 TAFA2 CD200 TUNAR GALNTL6 NPY5R EFNB3 HCRTR2 SERTM1
TMEM169 MAGEL2 PAX7 GRK3 CDK5R1 TRIM36 SOX1 ISLR2 CSRNP3 GNG2 LRATD1 LRRTM4 TENM4 RNF175 KLHL14 RTP1 PLPPR5 LARGE1 ATCAY EPHA4 THSD7B SATB1 SLC44A5 TRH WDR17
SLC35F1 SDK2
